# ABC-type cadmium transporter activity

Organism: Saccharomyces cerevisiae S288C
Source: Gene Ontology annotations
Aspect: molecular function
Evidence codes: IEA electronic annotation

Enables the transfer of a solute or solutes from one side of a membrane to the other according to the reaction: ATP + H2O + Cd (cytosol) = ADP + phosphate + Cd (vacuole).

Genes annotated directly (2):
- YCF1 (ATP-binding cassette glutathione S-conjugate transporter YCF1): enables, IEA
- YOR1 (ATP-binding cassette transporter YOR1): enables, IEA

Identifier: GO:0015434
Synonyms: cadmium ABC transporter
Parent terms: is a cadmium ion transmembrane transporter activity; is a ATPase-coupled monoatomic cation transmembrane transporter activity; is a ABC-type transporter activity
